Gene list: hsa-miR-130b
Species: Homo sapiens
Database: Harmonizome dataset TargetScan Predicted Conserved microRNA Targets
Link: http://www.targetscan.org/cgi-bin/targetscan/vert_70/targetscan.cgi?mirg=hsa-miR-130b
Set type: microRNA
Association: target gene-microRNA associations predicted using conserved miRNA seed sequences
Measurement: association by computational motif search

Genes (891):
RAI2, RTCA, MTMR10, SH3D19, LGALSL, MPHOSPH9, PSAP, SYBU, GAREM1, TSC1, LY75, RAB5A, SLC6A6, PRKAA2, MBD2, MDM4, MET, SEL1L3, LCORL, FRZB, USP13, ULK2, ZIC5, IGSF3, SECISBP2L,
NPNT, DSEL, ST18, SERINC3, ADCY1, MMGT1, UNC13A, CLIP1, SLMAP, SLAIN1, LCOR, PTPRG, CBFB, ENPP5, OTUD3, GJA1, SMARCD2, UBXN2B, SNX2, ACBD5, PAN3, WNK1, PRUNE2, RPRD1A, PIP4P2,
RBM17, KCNA4, CYP2U1, HPRT1, TP53INP1, VPS13D, TOGARAM1, ZNF800, PURG, PPARG, UBE3B, ADAM12, CD69, NSD3, TMEM250, UBE2D2, PDIK1L, MID1IP1, ARHGEF4, STK33, DYNLL2, SLC2A4RG, SBF2, TET3, LRRK2,
EIF5A2, RASA1, SPART, JARID2, PMEPA1, TRIM2, ESCO2, ZNF711, CALM2, ABCE1, CHST1, SDR42E1, FOSL1, CDV3, LONRF1, NALF2, MIGA1, FBXO48, ACVR1, CLCN5, TSHZ1, FNBP1, TRIM37, DENND1A, ATG16L1,
PPP2R1B, DDX6, NUP133, ATXN1, IRF1, ZNF3, TMEM170B, NABP1, TRPC3, ZBTB40, THOP1, JAKMIP1, BMPR2, ARHGAP1, SLC39A10, ARHGAP12, IMPDH1, BTG1, NRBF2, RUNX3, RRAGD, EBF3, RNF103-CHMP3, CHMP3, CCNY,
TRERF1, ZBTB18, BPTF, PHF14, ADARB2, FBXO9, SPEN, STIMATE, CDK2AP2, HS3ST5, TARDBP, LCLAT1, FSTL5, EDA, CCDC126, LDLRAD4, SPHK2, ABRAXAS2, MAT2B, ZFYVE9, ZNF609, FZD6, ZNF217, ANKIB1, LRP12,
RAPGEF4, MB21D2, SMOC2, NPAT, ST8SIA5, RFX7, NCOA1, EPHA10, ACSL1, USP28, CCT6A, HOXA3, MED12L, CRACD, ZCCHC14, ACSL4, CDADC1, FOXF2, SKIDA1, PLEKHF2, TBC1D8, TGFBR2, STIM2, FRMD6, EREG,
ELK3, KIF13A, WNT2B, DYNC1LI2, VGLL4, SOS2, SNAP25, NCKAP5, JADE1, RPA2, BTBD7, IGF1, HIVEP2, CAMSAP2, BMP3, LRP8, FAM107B, ADAMTS18, RBM25, CSMD1, FYCO1, MSMO1, RTN1, DOCK3, CASD1,
ERP44, HBS1L, NUDT10, PGM2L1, TOM1L1, BTBD3, NIPA1, CEP170, POU6F1, EOGT, ZNF275, PHAF1, PHF3, MIER1, SPOPL, AGO4, KLHL3, PPP1R15B, ABHD3, DNAJC16, PEX5L, AKAP1, BRWD1, DPYSL2, PTPN14,
RACGAP1, CAPRIN2, TFCP2L1, RNF216, WDR20, ADGRB3, TOM1L2, KMT2C, ST8SIA3, CRISPLD1, BAG5, UCP3, HSPA8, CHMP4B, PXDN, TENT5B, SLC44A1, B4GALT5, EPC2, TMEM63B, IER3IP1, ITPRIPL2, RNF38, LDLR, SMOC1,
MDFIC, NRP2, SMCR8, INSIG1, CLCN6, SOX4, SNAPIN, NPEPL1, AAK1, FIBIN, WNT10A, ARAP2, PHAX, FAM43A, SAR1B, IL6ST, CAMTA1, KLHL20, CYLD, ROBO2, NEUROG1, TAFA1, NDEL1, CHD5, ZPLD1,
ASXL2, STXBP5L, RELCH, PIKFYVE, GDA, PTPN4, PAK6, SNX5, CHRM2, MBD4, TNF, NME7, THSD7A, ATP6V1B2, SGTB, WDFY3, KLHDC8A, BTF3L4, MYBL1, PLCL2, BCL2L11, PHF12, LYSMD3, TFDP2, NRSN1,
LDAF1, SPOCK1, POU4F1, ZEB2, HECA, SLC35D1, ERBB3, TSC22D1, ARL6IP1, PIGA, MLLT6, NR3C2, UBAP2L, ZDHHC23, FXR1, SASH1, PCDH15, MAP3K20, CHIC1, UBFD1, E2F7, DENND4C, EGR3, INHBB, IKZF4,
LRP2, NAA50, ABCA1, CD2AP, CIT, PRICKLE2, SMAD5, SLC25A32, CENPO, SESTD1, DLL1, SHC3, NRP1, CCDC6, MTMR6, SLC25A44, ARID4B, ZFYVE26, WDR47, HOXD1, TES, SLC24A3, NAP1L3, ATG14, ESR1,
FBXW11, MFSD6, SRSF7, RNF145, GRB10, CYB5R4, SIK1, RAP2C, PCYOX1, SYT6, CEP55, HOXC8, LMTK2, LRRTM2, PRKD3, PRKAA1, EFR3A, APCDD1, PLAA, HABP4, DCP2, FBXO28, ENPP6, MECP2, BAHD1,
SNIP1, ARHGEF26, GMFB, NHLH2, QKI, CDS1, HEG1, MTMR9, TSPAN18, FAM234A, CNOT7, NPTN, COX7A2L, APPL1, ARFIP1, PTGES3, ATP1A2, SOCS6, MIGA2, PDGFRA, S1PR1, BLCAP, UXS1, RBM20, CPEB3,
MACIR, CHST11, TP63, NCKIPSD, ACVR1C, PPP6R2, RAB34, FAXC, PRKACB, TGFA, ATP13A3, DCBLD2, LRIG1, VPS37A, RASD1, ZFPM2, TBXAS1, DLG5, CPEB1, ERBIN, KIAA1191, PSD, SULF1, MAST2, MAFB,
NEDD4L, DIP2A, LNPEP, MEX3D, WNT1, KIAA0319L, FASTK, POU3F2, MEOX2, EPS15, ITPR1, CCDC88A, YTHDF2, TMEM50B, PHACTR2, NAA30, FAM222A, SAMTOR, FERMT2, MLLT10, CALB1, TMEM167B, ACBD3, STC1, TMEM9B,
TNRC6A, PIK3C2A, CXCL12, NBEA, FAM78A, TAF4B, MAP3K12, MTCL1, CEP120, GMNC, ALG13, EFNB2, MAP3K9, ING1, USP48, VAV2, NPTX1, TTYH3, MBNL1, NEXMIF, USP6, SLC13A2, EGLN3, CNIH1, USP47,
TMOD1, PHF20, USP33, HBP1, HOXB3, CLTC, EMX2, SLC12A5, CDKN1A, MAP4, TNFRSF1B, GAP43, PDK1, NEK9, TENT2, NOCT, DCAF8, SLC25A12, COL6A3, CCDC71L, SKP1, NHS, CEBPE, RNF180, VGLL3,
SFMBT1, DEDD, ZNF148, FZD3, ADAMTS19, CCSER2, CSNK1G1, TAF4, PLPBP, MED15, KLF13, RBM33, PCGF5, DLC1, NHSL1, RPS6KA2, SPATA2, VCF1, VCPIP1, LDLRAD3, EIF4E3, MAPK1, ARX, DCUN1D4, STAT3,
PI4KA, LRP1B, TANC1, MAPK10, CHRNB2, CNOT6, TESK2, BHLHE41, ARHGAP24, MARK3, AGFG1, HES1, TNRC6B, LRP4, RALGAPA2, PRNP, BAZ1A, STX12, PELI1, GPATCH8, RASGEF1A, PCNX1, CMPK1, FBXO10, HOMER1,
SETD7, PITPNM2, TGFBR1, PPFIA2, MPPED2, PRR15, AKAP7, KIAA1210, ZBTB7B, STARD13, AKIRIN2, SMIM13, MAPRE3, KMT5B, DEPDC1, GOLT1B, KATNBL1, ENPP4, PDE5A, NCOA3, NEUROD1, ADGRF5, UBE2D1, RXFP2, SLC10A3,
EDN1, QSER1, ITPKB, RAB1A, RMND5A, SPIRE1, PPP6R1, OSBPL6, USP8, DNAJC3, AR, WASL, PIP4P1, PDE7B, G3BP2, BHLHE40, KDM2A, TBPL1, NOL4, RNF2, PNRC1, CSF1, ATG2B, TIMP2, GPCPD1,
FMR1, PCYT1B, ARFGEF1, LYSMD2, MYB, REEP1, HECTD1, TMCC1, RASSF3, TOB2, SOX21, IGFBP5, EPHB4, KLF11, PTP4A1, NIPA2, MTMR12, ZFP91, BBX, PANK3, SOX5, GPR158, AFF3, BIRC6, NEURL1B,
KLF3, INO80, ZEB1, CAV2, FOXP1, ZFC3H1, SNX27, SMAD4, PRR14L, HOXA5, DGKE, ANKRD12, MAML3, RO60, CNOT2, SLC24A2, HLF, CUL3, WDR1, RBSN, GPBP1, SPRED1, TACC1, MYT1, MYO1D,
N4BP1, TXNIP, PRKAB1, ATP11A, RTKN, SPTY2D1, MAPRE1, GCC2, CREB5, KBTBD8, DICER1, BMPR1B, E2F2, DENND10, KIAA1217, SYT10, HECW2, GPT2, STX6, SIPA1L2, NAV2, GGA1, ADCY2, SZRD1, JCAD,
MIB1, PTEN, KIT, PTPRM, ENDOD1, RALGPS1, OTX2, PXYLP1, SRSF2, TRIM3, CDK19, RND2, USP32, ITGA11, PAX6, PTPRD, FNDC4, SYNM, STK4, ZCCHC24, AGO1, ZDHHC7, NDRG2, GRIK2, ARRDC3,
SCARA3, ARL4A, RAB9B, CTIF, KCNH8, PLLP, RLIM, PPP1R9A, SOCS5, TGOLN2, PFKFB3, DNAL1, NRARP, EXOC5, TSPAN3, ZNF652, HOOK3, ATG4D, TSPOAP1, ROCK2, TSPYL2, SNPH, ZMAT3, FAM13A, RALBP1,
ENAH, SUV39H1, RAB5B, JMY, WDR7, TBL1XR1, MAP7, MYO10, RAB14, SAMD8, SLC9A2, LMLN, UBN2, ZFAND5, CLOCK, LRCH2, GABRB2, ANKRD52, STX7, CCND3, MAGI1, FUT9, ITPK1, PTGFRN, ZC3H12C,
ITGA4, ERC1, ZBTB4, OCRL, TNRC6C, RIMKLA, TGFB2, PIK3IP1, MAP3K14, CREB1, DIP2C, LPGAT1, LRCH1, NFIB, GATAD2B, LIMD2, MYT1L, RIMBP2, SIX4, MLEC, CPEB2, ZDHHC2, SCML4, VSIG10, SYNCRIP,
AGPAT3, ERBB4, BACH2, EPB41L1, ZNF784, KMT2A, ZNF282, SUB1, PIANP, TPP1, CNR1, SLF2, MOB3B, MBNL3, COG5, CPEB4, ARHGEF12, SBNO1, ANKRD13C, LIN28A, ZNF704, TBC1D12, COL19A1, S1PR2, SP1,
DNM2, TMEM151B, ATP2B2, DLG2, RASAL1, GGA2, SLC2A1, SHANK2, NFIA, FAM20B, HCFC2, ATXN7L1, KCNJ10, MDGA2, USP46, KCNK10, PRR5L, MAF, LARP4B, BCAT1, PDE4D, PAFAH1B1, MAP4K4, UBE2W, PTPRJ,
ZNRF3, EPHA7, ITGB8, FAM53B, FAT3, VPS37B, MTF1, RASSF2, ATP2B3, MXD1, SH3PXD2A, CANX, MAML1, RNPEPL1, BRWD3, UHMK1, ZNF518A, VANGL1, PXMP4, SCML2, RBFOX2, ANKRD28, CC2D1B, RNF41, KDM7A,
DELE1, MAP1B, MAFG, TCF4, CHST15, RUNX1T1, KLHL15, KLHL28, PTGR3, TENM1, CNOT6L, GRK3, NUS1, XPO4, XIAP, TRPS1, TAOK1, WNK3, SCRT1, MIER3, TEX261, TANC2, SYT2, ETNK1, RFT1,
ARHGAP35, ZBTB44, KCNN3, VAPA, TNPO1, ELL, CDC73, PPARGC1A, PPARGC1B, ARK2C, LRP6, SERBP1, NACC2, FMNL3, ATRN, ARID5B
